# IRF1 (interferon regulatory factor 1)

Organism: Homo sapiens
Source: ChEA3 tissue library, brain
Content: genes co-expressed with the factor in samples of this tissue

Co-expressed genes (300):
SCIN, SLC25A45, KCNK6, RP5-874C20.8, TRIM72, IKZF3, SP100, TRIM38, CA5A, TNFRSF9, HCAR1, FFAR2, PCDHB1, TCF23, MARCKSL1P2, MARVELD2, SHOX, MPIG6B, MTHFD2P1, PDE6A, ZNF557, PKD1L2, C6orf132, GSDMA, TRIM73,
CD3G, RP11-307A17.2, ORC6, C4orf36, SH2D3A, CYP1A2, CHST12, PLIN5, RP11-286N22.8, HNRNPA1P54, TMEM154, AMD1P4, TMEM236, SCIMP, SPN, CASP10, NANOG, RHD, F2RL3, CTC-281F24.3, PDE11A, C5AR2, RP1-34L19.1, APOL6, RP11-484L7.1,
SLC4A1, RP11-229P13.2, PTGIR, CABP4, NCMAP, MANSC1, PLAC8, TLCD2, RP11-15G8.1, PGBD4, RNF125, BTBD7P1, HYPK, CATIP, TRA2A, PRRG4, IZUMO2, CLN3, MX2, ZC3HAV1, FOXL2NB, MORN3, WDR62, ZNF556, FCAR,
KCNMB1, TOGARAM2, AP1S3, ZNG1C, RP5-1000K24.2, SP110, AC073065.3, PPARA, MR1, LPIN3, SIGLEC10, TSLIG1, ZNF554, ACOXL, C16orf54, GCNT3, SACK1F, SHISAL2A, ZNF665, SLC15A1, SLC37A2, KCNG4, TNFAIP8, STMND1, OR7D2,
ANKS4B, CNR2, MPLKIP, ALG14, CCDC38, PTPN7, GALR1, SAG, ADGRE2, CASP14, PCDHGA10, ZBTB8A, KLHL33, FBXO48, AL365202.1, PIGR, MS4A10, GPR157, ADGRF1, AP006285.1, AP006285.2, WFDC1, OLA1P3, MOGAT3, APOL1,
SLC9A4, EMP2, CTD-2311M21.2, AC000367.1, AC156455.2, GPR35, ITK, EFCAB3, RREB1, HAMP, MIXL1, TDRD12, NAALADL2, CTCFL, NIBAN3, BCL10, RP11-354K4.1, RP11-347C12.3, RP11-38O23.4, ZNF716, CRISPLD2, LRRC74B, LRMDA, UGT2A1, RP11-44F14.1,
CD6, RP11-568K15.1, LAT2, CIROZ, NUDT19, AICDA, ATP6V0D2, CTD-2026D20.3, PPM1N, APOBEC3G, SLFN12L, TNIP3, RP11-154D6.2, ZNF26, PTBP2, SMAGP, CYB561A3, ATP8B3, GGT6, CCN5, CRX, USHBP1, KLRK1, CHST5, SP140L,
ITGAX, MIOX, PCBD2, MYO15A, HSD17B2, CMB9-22P13.1, DNASE1, ARL17B, SPC24, U2AF1L4, ATP8B1, RP11-362F19.2, CFAP251, NUGGC, SLC5A5, KCNA7, TSLIG3C, IBA57, RDH16, IL21R, ABCC3, PDZD7, PARD6B, NPFFR1, SFXN2,
RP11-10O17.1, C1orf56, NKX3-1, ANKLE1, ACKR2, COX6B2, SPATA17, MDM4, FEM1A, PSD4, PCLAF, IYD, TMC4, IL12RB1, AL354828.1, MRLN, NOG, COLEC11, LMOD3, RP1-217P22.2, NLRP12, BSND, S1PR2, VENTX, MYO1F,
ZC3H12D, CASP8, ZNF844, ZBTB8B, CCBE1, DOCK8, FGD2, ZNF674, RP5-827C21.1, GEMIN6, MYO3B, ETS1, FAM221A, RP11-386I23.1, RP11-551L14.4, SKA1, AC110926.4, ZNF333, MTND4P30, XKR5, KIR3DX1, FBLIM1, FCRL2, UTP11, MRPS17P1,
TMEM78, G6PC1, B4GALT1, BCORP1, CTD-2521M24.4, GCM1, MEFV, RBMY2QP, ADH4, ZNF101, DAPK2, HERC2P8, OR51R1P, VDAC1P8, LRRD1, FANCD2, DUOX2, RP11-820K3.3, OCLN, GDPGP1, NXNL2, GTF2IP7, GFI1B, CLEC7A, KLHL6,
DNMT3A, UGT1A1, ACAP1, MEIOC, DIAPH3, ATP1A4, H4C15, DAW1, CRACR2A, ZNF785, SPATA4, APOBEC3C, SLC3A1, RP11-670E13.3, HERC2P5, RP1-127L4.10, CDIN1, ZNF383, CDKL1, CNKSR3, RP11-298E10.1, BROX, DELEC1, CDH17, PCDHGA1
